Set: Atrial Natriuretic Factor
Species: Homo sapiens
Database: Enrichr library PhenGenI Association 2021
Set type: genes mapped to variants associated with a trait
Resource: https://www.ncbi.nlm.nih.gov/gap/phegeni

Genes (37):
- ARL6IP6 (ARF like GTPase 6 interacting protein 6)
- ATP10B (ATPase phospholipid transporting 10B (putative))
- B3GLCT (beta 3-glucosyltransferase)
- C5orf67 (chromosome 5 putative open reading frame 67)
- CDK4P1 (cyclin dependent kinase 4 pseudogene 1)
- CRYBG1 (crystallin beta-gamma domain containing 1)
- CYP2U1 (cytochrome P450 family 2 subfamily U member 1)
- DNER (delta/notch like EGF repeat containing)
- DRD2 (dopamine receptor D2)
- FAM216B (family with sequence similarity 216 member B)
- FAT1P1 (FAT atypical cadherin 1 pseudogene 1)
- FTLP17 (ferritin light chain pseudogene 17)
- HDAC9 (histone deacetylase 9)
- HMGN1P19 (high mobility group nucleosome binding domain 1 pseudogene 19)
- LGMNP1 (legumain pseudogene 1)
- LIN28A (lin-28 RNA binding posttranscriptional regulator A)
- LOC101928212 (uncharacterized LOC101928212)
- LOC101928714
- MGAT5 (alpha-1,6-mannosylglycoprotein 6-beta-N-acetylglucosaminyltransferase)
- MIR5007 (microRNA 5007)
- NAV3 (neuron navigator 3)
- NFYAP1 (nuclear transcription factor Y subunit alpha pseudogene 1)
- PGBD4P6 (piggyBac transposable element derived 4 pseudogene 6)
- PRPF40A (pre-mRNA processing factor 40A)
- RAC1P5 (Rac family small GTPase 1 pseudogene 5)
- RPL13AP25 (ribosomal protein L13a pseudogene 25)
- RPS11P1 (ribosomal protein S11 pseudogene 1)
- SLC37A1 (solute carrier family 37 member 1)
- SLC8A1-AS1 (SLC8A1 antisense RNA 1)
- SPANXN4 (SPANX family member N4)
- THUMPD2 (THUMP domain 2 tRNA and snRNA guanosine methyltransferase)
- TNFSF11 (TNF superfamily member 11)
- TTC4P1 (tetratricopeptide repeat domain 4 pseudogene 1)
- TULP4 (TUB like protein 4)
- VN1R23P (vomeronasal 1 receptor 23 pseudogene)
- ZNF683 (zinc finger protein 683)
- ZNF780B (zinc finger protein 780B)
